Organism: Sus scrofa
Source: Gene Ontology annotations
Aspect: cellular component
Evidence codes: IEA electronic annotation

Genes annotated directly (2):
- RAMP1: part of, IEA
- CALCRL: part of, IEA

GO term: CGRP receptor complex
A transmembrane, G protein-coupled signaling receptor complex recognized by calcitonin gene-related peptides (CGRP).
Identifier: GO:1990406
Synonyms: calcitonin gene-related polypeptide receptor complex; Calcitonin-gene-related peptide receptor complex; CGRP-R complex
Parent terms: is a calcitonin family receptor complex
